abnormal circadian feeding behavior
Mus musculus, Mouse Genome Informatics, Mammalian Phenotype annotations of single-gene genotypes

anomaly in the fluctuation pattern in feeding behavior (amount and instances) that occurs over an approximately 24 hour light/dark cycle

Identifier: MP:0011943
Synonyms: abnormal circadian feeding behaviour
Parent terms: is a abnormal eating behavior

Genes whose perturbation gives this phenotype (1):
- Hrh1 (histamine receptor H1): Hrh1<tm1Wtn>/Hrh1<tm1Wtn> PMID:15331534
